Organism: Homo sapiens
Source: Gene Ontology annotations
Aspect: molecular function
Evidence codes: IBA biological aspect of ancestor; IEA electronic annotation; IMP mutant phenotype

Genes annotated directly (2):
- GOT1 (glutamic-oxaloacetic transaminase 1): enables, IEA
- PISD: enables, IMP PMID:30858161; IEA; IBA

GO term: phosphatidylserine decarboxylase activity
Catalysis of the reaction: H+ + phosphatidyl-L-serine = CO2 + phosphatidylethanolamine.
Identifier: GO:0004609
Parent terms: is a carboxy-lyase activity
